# Smooth Muscle cell:Undefined

Organism: Homo sapiens
Source: Enrichr library CellMarker Augmented 2021
Set type: marker genes of a cell type
Resource: http://biocc.hrbmu.edu.cn/CellMarker/

Genes (99):
- THBS2 (thrombospondin 2)
- ADAM33 (ADAM metallopeptidase domain 33)
- FBN1 (fibrillin 1)
- CLEC14A (C-type lectin domain containing 14A)
- PRRX1 (paired related homeobox 1)
- MYH11 (myosin heavy chain 11)
- LUM (lumican)
- ADGRA2 (adhesion G protein-coupled receptor A2)
- ABCA8 (ATP binding cassette subfamily A member 8)
- HSPB2 (heat shock protein family B (small) member 2)
- FBLN5 (fibulin 5)
- SFRP4 (secreted frizzled related protein 4)
- EMILIN1 (elastin microfibril interfacer 1)
- ACTA2 (actin alpha 2, smooth muscle)
- ASPN (asporin)
- ACTG2 (actin gamma 2, smooth muscle)
- SOD3 (superoxide dismutase 3)
- FHL5 (four and a half LIM domains 5)
- ADAMTS2 (ADAM metallopeptidase with thrombospondin type 1 motif 2)
- HTRA3 (HtrA serine peptidase 3)
- ACTC1 (actin alpha cardiac muscle 1)
- DPT (dermatopontin)
- COX7A1 (cytochrome c oxidase subunit 7A1)
- LIMS2 (LIM zinc finger domain containing 2)
- SGCA (sarcoglycan alpha)
- CXCL12 (C-X-C motif chemokine ligand 12)
- JPH2 (junctophilin 2)
- FBLN2 (fibulin 2)
- CNN1 (calponin 1)
- COL1A2 (collagen type I alpha 2 chain)
- LMOD1 (leiomodin 1)
- CLEC3B (C-type lectin domain family 3 member B)
- ELN (elastin)
- COL15A1 (collagen type XV alpha 1 chain)
- HSPB2-C11orf52 (HSPB2-C11orf52 readthrough (NMD candidate))
- PLN (phospholamban)
- RASL12 (RAS like family 12)
- PDLIM3 (PDZ and LIM domain 3)
- SYNPO2 (synaptopodin 2)
- FNDC1 (fibronectin type III domain containing 1)
- C1R (complement C1r)
- COL3A1 (collagen type III alpha 1 chain)
- TPM2 (tropomyosin 2)
- C1QTNF5 (C1q and TNF related 5)
- PDGFRA (platelet derived growth factor receptor alpha)
- SSC5D (scavenger receptor cysteine rich family member with 5 domains)
- SULF1 (sulfatase 1)
- ISLR (immunoglobulin superfamily containing leucine rich repeat)
- POSTN (periostin)
- MYL3 (myosin light chain 3)
- SGCD (sarcoglycan delta)
- COL14A1 (collagen type XIV alpha 1 chain)
- ADAMTS5 (ADAM metallopeptidase with thrombospondin type 1 motif 5)
- BGN (biglycan)
- VCAM1 (vascular cell adhesion molecule 1)
- TNS1 (tensin 1)
- MYOCD (myocardin)
- LAMA2 (laminin subunit alpha 2)
- MYL9 (myosin light chain 9)
- CILP (cartilage intermediate layer protein)
- HSPB6 (heat shock protein family B (small) member 6)
- ACVRL1 (activin A receptor like type 1)
- MRGPRF (MAS related GPR family member F)
- COL6A3 (collagen type VI alpha 3 chain)
- EDNRA (endothelin receptor type A)
- EFEMP2 (EGF-like fibulin extracellular matrix protein 2)
- PAMR1 (peptidase domain containing associated with muscle regeneration 1)
- MEDAG (mesenteric estrogen dependent adipogenesis)
- ITGA8 (integrin subunit alpha 8)
- ANGPTL2 (angiopoietin like 2)
- CRYAB (crystallin alpha B)
- MXRA5 (matrix remodeling associated 5)
- TEK (TEK receptor tyrosine kinase)
- PODN (podocan)
- CCL21 (C-C motif chemokine ligand 21)
- TAGLN (transgelin)
- MFAP4 (microfibril associated protein 4)
- SLIT3 (slit guidance ligand 3)
- DES (desmin)
- OLFML3 (olfactomedin like 3)
- C1S (complement C1s)
- LRRC32 (leucine rich repeat containing 32)
- DCN (decorin)
- COL6A2 (collagen type VI alpha 2 chain)
- CD248 (CD248 molecule)
- HSPB7 (heat shock protein family B (small) member 7)
- COL4A1 (collagen type IV alpha 1 chain)
- COL1A1 (collagen type I alpha 1 chain)
- FIBIN (fin bud initiation factor homolog)
- FRZB (frizzled related protein)
- MMP2 (matrix metallopeptidase 2)
- ADGRL4 (adhesion G protein-coupled receptor L4)
- AQP1 (aquaporin 1 (Colton blood group))
- SVEP1 (sushi, von Willebrand factor type A, EGF and pentraxin domain containing 1)
- FMOD (fibromodulin)
- PDGFRB (platelet derived growth factor receptor beta)
- CASQ2 (calsequestrin 2)
- C7 (complement C7)
- OLFML1 (olfactomedin like 1)
